# receptor clustering

Organism: Homo sapiens
Source: Harmonizome dataset GO Biological Process Annotations
Set type: biological process
Association: gene-biological process associations from curated gene annotations
Measurement: association by literature curation

The receptor metabolic process that results in grouping of a set of receptors at a cellular location, often to amplify the sensitivity of a signaling response. (Gene Ontology, GO_0043113)

Genes (39):
- AGRN (agrin)
- NLGN1 (neuroligin 1)
- GRIK5 (glutamate ionotropic receptor kainate type subunit 5)
- SYNGAP1 (synaptic Ras GTPase activating protein 1)
- DVL1 (dishevelled segment polarity protein 1)
- LRRTM4 (leucine rich repeat transmembrane neuronal 4)
- APOE (apolipoprotein E)
- DLG1 (discs large MAGUK scaffold protein 1)
- WDR19 (WD repeat domain 19)
- MAGI2 (membrane associated guanylate kinase, WW and PDZ domain containing 2)
- ITGB7 (integrin subunit beta 7)
- NME7 (NME/NM23 family member 7)
- FLNA (filamin A)
- ITGA4 (integrin subunit alpha 4)
- ITGB1BP1 (integrin subunit beta 1 binding protein 1)
- DNAJA3 (DnaJ heat shock protein family (Hsp40) member A3)
- CDK5 (cyclin dependent kinase 5)
- PIGR (polymeric immunoglobulin receptor)
- MADCAM1 (mucosal vascular addressin cell adhesion molecule 1)
- ITGAL (integrin subunit alpha L)
- RELN (reelin)
- RAPSN (receptor associated protein of the synapse)
- PAK1 (p21 (RAC1) activated kinase 1)
- GPHN (gephyrin)
- CACNA1A (calcium voltage-gated channel subunit alpha1 A)
- SSNA1 (SS nuclear autoantigen 1)
- SHANK3 (SH3 and multiple ankyrin repeat domains 3)
- ETV5 (ETS variant transcription factor 5)
- ITGB2 (integrin subunit beta 2)
- PICK1 (protein interacting with PRKCA 1)
- DOK7 (docking protein 7)
- DLG4 (discs large MAGUK scaffold protein 4)
- DLG2 (discs large MAGUK scaffold protein 2)
- MUSK (muscle associated receptor tyrosine kinase)
- RER1 (retention in endoplasmic reticulum sorting receptor 1)
- LRP4 (LDL receptor related protein 4)
- IFT122 (intraflagellar transport 122)
- DLG3 (discs large MAGUK scaffold protein 3)
- GRIK2 (glutamate ionotropic receptor kainate type subunit 2)

Link: http://amigo.geneontology.org/amigo/term/GO:0043113
